alpha-2-plasmin inhibitor deficiency
Xenopus tropicalis, Alliance of Genome Resources disease annotations

A hemorrhagic disease that has material basis in mutation in the PLI gene. It is characterized by a hemorrhagic tendency presenting from childhood with prolonged bleeding and ecchymoses following minor trauma and spontaneous bleeding episodes.

Identifier: DOID:0060601
Synonyms: antiplasmin deficiency; anti-plasmin deficiency, congenital; antiplasmin deficiency, congenital; plasmin inhibitor deficiency; SERPINF2-related condition
Parent terms: is a autosomal recessive disease; is a hemorrhagic disease
Evidence codes: IEA electronic annotation

Associated genes (1):
- serpinf2 (serpin peptidase inhibitor, clade F (alpha-2 antiplasmin, pigment epithelium derived factor), member 2): implicated via orthology, IEA based on SERPINF2 (Hsa), Serpinf2 (Mmu)
